Gene set: perinuclear region of cytoplasm (GO:0048471)
Species: Danio rerio
Database: FishEnrichr library GO Cellular Component 2018
Set type: genes annotated to a Gene Ontology cellular component

Genes (46):
ppib osbpl3b si:ch211-106a19 dnajc6 rtraf atraid atp7a smtnl2 nanos1 osbp inpp5ka sec23b mrap2b mib2 ghsra pdlim7 osbpl7 ap1s1 fbxl5 panx1b hmgcll1 gak psen2 mib1 shtn1
m6pr dlc osbpl6 dld atp2a1 ghsrb epcam sirt2 pikfyve cdh2 sec23a igf2r anp32a pleca epoa osbp2a inpp5kb wrnip1 cav1 akap12b osbpl3a
